GeneRIF Biological Term Annotations
Organism: Homo sapiens
Source: Harmonizome
Statements describing functions of genes distilled from biomedical publications

dinoprostone: CREB1, MMP9, PRKCD, PTGS2
cd52: CASP1, CD52, FOXP3, ICOS, MIR27A
  CD52 molecule.  (NCBI Entrez Gene Database, 1043)
bothnia: AQP5, CA4, RLBP1
hyperkeratotic: ERCC2, FASN, GJB2, TGM5
hexosaminidase: HEXB, OGA
e12e47: CDH1, DDIT4, MIR495, TCF3
danshen: AR, CYP1A2, CYP3A4, NOS3, NOX4
m196r: TLR2, TNFRSF1B
pva: DSG3, EPCAM, PTHLH
alphapdgfr: PDGFRA, PDGFRB
chuvash: CFTR, EDN1, VEGFA, VHL
endomysial: AQP1, HLA-DQA1, HLA-DQB1
trub: DKC1, TRUB1
setd5: ALCAM, KMT2E, MIR126, SETD5
  SET domain containing 5. This function of this gene has yet to be determined but mutations in this gene have been associated with autosomal dominant mental retardation-23. Alternative splicing results in multiple transcript variants encoding different isoforms. [provided by RefSeq, May 2014] (NCBI Entrez Gene Database, 55209)
lebercilin: LCA5, NINL, OFD1
menadione: ABCB1, EP300, HIF1A, NQO1, OGG1
  A naphthoquinone having a methyl substituent at the 2-position. (Chemical Entities of Biological Interest Ontology, CHEBI_28869)
m1r: CHRM1, TACSTD2
p0038: BMPR1B, ESR1, ESR2, PGR, TP53
insm1: INS, INSM1, NEUROD1
  insulinoma-associated 1. Insulinoma-associated 1 (INSM1) gene is intronless and encodes a protein containing both a zinc finger DNA-binding domain and a putative prohormone domain. This gene is a sensitive marker for neuroendocrine differentiation of human lung tumors. [provided by RefSeq, Jul 2008] (NCBI Entrez Gene Database, 3642)
isatin: MMP14, MMP9
  The 2,3-diketo derivative of indole. (Chemical Entities of Biological Interest Ontology, CHEBI_27539)
sinuses: CFTR, EGFR, MKI67
epithelioma: MCM6, RAP2B, TGFBR1
surfeit: MT-CO1, MT-CO2, COX4I1, COX5A, SURF1
t56: CDK2, EEF2, EEF2K
acrofacial: EVC2, PKD1, TSC2
variola: IL18, IL18R1
svip: AMFR, DERL1, SVIP, SYVN1, VCP
  small VCP/p97-interacting protein.  (NCBI Entrez Gene Database, 258010)
erythroblastosis: AR, ETS1, MIR199A1, MIR199A2, MMP1
  presence of erythroblasts in great number in the blood (Mammalian Phenotype Ontology, MP_0005096)
glyoxylate: AGXT, GRHPR, SLC26A1
elliptocytosis: SPTAN1, SPTB
  hematologic disorder in which an abnormally large number of erythrocytes are elliptical rather than the typical biconcave, disc shape (Mammalian Phenotype Ontology, MP_0009547)
